Gene list: double-stranded telomeric DNA binding
Species: Homo sapiens
Database: Harmonizome dataset GO Molecular Function Annotations 2025
Description: Interacting selectively and non-covalently with double-stranded telomere-associated DNA. (Gene Ontology, GO_0003691)
Link: http://amigo.geneontology.org/amigo/term/GO:0003691
Set type: molecular function
Association: gene-molecular function associations from curated gene annotations
Measurement: association by literature curation

Genes (9):
APEX1 ZBTB48 XRCC5 PURA RAD50 HMBOX1 XRCC6 TERF2 TERF1
